Pathway: Striated Muscle Contraction
Species: Homo sapiens
Database: PathWhiz, Enrichment Map gene sets
Identifier: PW000564

Genes (47):
- ABCC8 (ATP binding cassette subfamily C member 8)
- ABCC9 (ATP binding cassette subfamily C member 9)
- ADRB1 (adrenoceptor beta 1)
- ALG10B (ALG10 alpha-1,2-glucosyltransferase B)
- ATP1A1 (ATPase Na+/K+ transporting subunit alpha 1)
- ATP1A2 (ATPase Na+/K+ transporting subunit alpha 2)
- ATP1A3 (ATPase Na+/K+ transporting subunit alpha 3)
- ATP1A4 (ATPase Na+/K+ transporting subunit alpha 4)
- ATP1B1 (ATPase Na+/K+ transporting subunit beta 1)
- ATP1B2 (ATPase Na+/K+ transporting subunit beta 2)
- ATP1B3 (ATPase Na+/K+ transporting subunit beta 3)
- ATP1B4 (ATPase Na+/K+ transporting family member beta 4)
- ATP2A2 (ATPase sarcoplasmic/endoplasmic reticulum Ca2+ transporting 2)
- CACNA1C (calcium voltage-gated channel subunit alpha1 C)
- CACNA1G (calcium voltage-gated channel subunit alpha1 G)
- CACNA1H (calcium voltage-gated channel subunit alpha1 H)
- CACNA2D2 (calcium voltage-gated channel auxiliary subunit alpha2delta 2)
- CACNB1 (calcium voltage-gated channel auxiliary subunit beta 1)
- CHRM2 (cholinergic receptor muscarinic 2)
- DLG1 (discs large MAGUK scaffold protein 1)
- FXYD2 (FXYD domain containing ion transport regulator 2)
- HCN4 (hyperpolarization activated cyclic nucleotide gated potassium channel 4)
- KCNA5 (potassium voltage-gated channel subfamily A member 5)
- KCND3 (potassium voltage-gated channel subfamily D member 3)
- KCNE1 (potassium voltage-gated channel subfamily E regulatory subunit 1)
- KCNE2 (potassium voltage-gated channel subfamily E regulatory subunit 2)
- KCNH2 (potassium voltage-gated channel subfamily H member 2)
- KCNIP2 (potassium voltage-gated channel interacting protein 2)
- KCNJ11 (potassium inwardly rectifying channel subfamily J member 11)
- KCNJ2 (potassium inwardly rectifying channel subfamily J member 2)
- KCNJ3 (potassium inwardly rectifying channel subfamily J member 3)
- KCNJ4 (potassium inwardly rectifying channel subfamily J member 4)
- KCNJ5 (potassium inwardly rectifying channel subfamily J member 5)
- KCNJ8 (potassium inwardly rectifying channel subfamily J member 8)
- KCNK1 (potassium two pore domain channel subfamily K member 1)
- KCNQ1 (potassium voltage-gated channel subfamily Q member 1)
- PLN (phospholamban)
- PRKACA (protein kinase cAMP-activated catalytic subunit alpha)
- PRKAR1A (protein kinase cAMP-dependent type I regulatory subunit alpha)
- RYR2 (ryanodine receptor 2)
- SCN5A (sodium voltage-gated channel alpha subunit 5)
- SLC8A1 (solute carrier family 8 member A1)
- SNTA1 (syntrophin alpha 1)
- SNTB1 (syntrophin beta 1)
- SNTB2 (syntrophin beta 2)
- TPM1 (tropomyosin 1)
- TPM2 (tropomyosin 2)
